Organism: Homo sapiens
Source: Enrichr library PheWeb 2019
Set type: genes mapped to variants associated with a trait
Resource: http://pheweb.sph.umich.edu/

Genes (19):
- PRELID2 (PRELI domain containing 2)
- SLC35F5 (solute carrier family 35 member F5)
- MCTP1 (multiple C2 and transmembrane domain containing 1)
- RP11-389E17.1
- TAFA2 (TAFA chemokine like family member 2)
- TBC1D16 (TBC1 domain family member 16)
- EEF2KMT (eukaryotic elongation factor 2 lysine methyltransferase)
- ZNF608 (zinc finger protein 608)
- RNF144A (ring finger protein 144A)
- TBCA (tubulin folding cofactor A)
- RBFOX1 (RNA binding fox-1 homolog 1)
- SOX2 (SRY-box transcription factor 2)
- USP24 (ubiquitin specific peptidase 24)
- SDK2 (sidekick cell adhesion molecule 2)
- KLHL4 (kelch like family member 4)
- PRPS1L1 (phosphoribosyl pyrophosphate synthetase 1 like 1)
- RABL2A (RAB, member of RAS oncogene family like 2A)
- TMEM123 (transmembrane protein 123)
- RELN (reelin)

Gene list: Benign neoplasm of unspecified sites
